Organism: Homo sapiens
Source: Enrichr library DisGeNET
Set type: genes associated with a disease
Resource: https://www.disgenet.org

Genes (166):
AARS1, ACY1, ADK, ADSL, AGA, ALG1, ALG13, ALG3, AP3D1, ASPA, ATP6AP2, ATP8A2, ATRX, AUH, B3GLCT, BCAP31, BCS1L, BSCL2, C9orf72, CARS2, CLN3, CLN6, CLN8, CLPB, COG4,
COL18A1, COL4A1, COQ9, CTDP1, CTNS, CTSD, CYP27A1, DGUOK, DHFR, DMPK, DNAJC3, DNAJC6, DNM1L, DNMT1, DPYD, DRD1, ERCC6, ERCC8, EXOSC3, FADD, FARS2, FBXL4, FGFR3, FH, FRRS1L,
FUCA1, FXN, GBA1, GBA2, GJC2, GLB1, GLUL, GM2A, GNAO1, HACE1, HECW2, HEPACAM, HNRNPA1, HNRNPA2B1, HRAS, HTRA2, IBA57, IFIH1, ITPA, KANK1, KIDINS220, KIF7, LYRM7, MAN2B1, MAPT,
MARS2, MBTPS2, MFSD8, MIR34A, MOCS1, MOCS2, MOGS, MPDU1, MTR, MTRR, MVK, NAA10, NACC1, NADK2, NAGA, NAXE, NF2, NFIX, PANK2, PCCA, PCCB, PCK1, PCLO, PDHA1, PEX19,
PGAP1, PIGG, PIGL, PIGN, PIGT, PLA2G6, PLK4, POGZ, PPT1, PQBP1, PUF60, PUS3, QARS, RAB23, RAB3GAP1, RARS2, RNASEH2A, RNASEH2B, RNF216, ROGDI, SCN1A, SEPSECS, SERAC1, SERPINI1, SETBP1,
SLC12A5, SLC17A5, SLC19A3, SLC1A2, SLC1A4, SLC25A22, SLC33A1, SLC35A2, SMG9, SPTAN1, STAMBP, STXBP1, SUCLA2, SUCLG1, SUMF1, SYNJ1, TAF1, TANGO2, TBCK, TCTN3, TECPR2, TK2, TOE1, TPP1, TREM2,
TREX1, TRMT5, TTC19, TUBGCP6, TWNK, TYROBP, UBA5, UCHL1, VCP, VPS53, WDR45, WDR73, WFS1, YME1L1, ZNF335, ZNF592

Set: Degenerative brain disorder
